Organism: Homo sapiens
Source: ChEA3 tissue library, retina
Content: genes co-expressed with the factor in samples of this tissue

Co-expressed genes (300):
MTERF2, ZKSCAN7, WDR19, ZNF300, MAB21L1, ZFP62, AIF1L, RBM4B, ZNF140, ZSCAN9, MEX3A, CRACD, ZNF22, LRRN3, PCGF3, SORCS1, SF3B1, RBM5, TRIM24, SETDB1, MVB12B, TMEM218, WDR48, KMT5B, IP6K2,
DMTF1, TFDP2, ZNF84, NEUROG2, SOX2, MTERF4, TSTD2, C2orf68, CCT6A3P, EPC1, FUBP1, CXXC4, ASCL1, ING3, CLK1, DTX4, SOX4, PURG, MYB, ADGRA3, YAE1, AGAP4, DCTN4, ZNF248, ZSWIM5,
PLPPR1, MTF2, PTPRO, NES, RBM8A, STOX2, GRIP1, PCDHB15, NR2E1, RPS3A, ZBED5, TTC14, ADGRL2, TMTC2, ZSCAN26, NWD2, ZNF202, C2CD5, SECISBP2, PPIEL, TMTC4, BACH2, SUPT20H, MLLT10, ZBTB26,
EPC2, KLHL7, LRRTM2, CIB4, GPHRB, HEYL, CCNT2, ZNF608, ZBTB39, TRIM71, PTPRZ1, NRARP, NAA16, ZNF189, UHRF2, MED28, MAPK8, LMBR1L, ZBTB5, MEIS1, ITFG2, CUX2, NSUN6, NCAM1, ZNF704,
RPL7, PNISR, PTMA, CREB3L4, TIA1, GPM6A, PDE7A, FAM184B, PTPRD, GTF2IRD2B, TNKS, STX18, ING4, SENP7, DNALI1, MRPS31, ZNF195, SMARCAD1, ZNF512, BHLHE22, PHF14, NBPF12, C9orf72, TRIM13, NPR2,
METTL3, CCDC14, SRGAP3, VASH2, EFCAB7, RIMS3, NEUROD4, ZNF454, FAM117B, AASDHPPT, MSL2, CNOT2, DHX9, MAGI1, ZNF662, PHC1, ANAPC4, CLK4, USPL1, ZNF322, TRMT13, EFS, PRDM1, DACH1, RPL22,
CSRNP3, SEMA6C, POLB, SORCS2, TRIM67, CXCR4, SLC25A27, MAML1, MOB3B, SEMA6A, PROKR1, GLI3, SLCO5A1, CRIP3, CREBZF, ATXN7L2, NSG2, IQCB1, EML4, HNRNPH1, CHD7, ZNF117, PTBP2, DHX15, ZBTB10,
PPWD1, CYP4F25P, RCOR2, RP4-635E18.9, RASA4, U2SURP, ZNF251, CLK2, NSD3, ARHGEF19, NKTR, SNRPGP10, MPPED2, CEP41, STON1, GRIK2, CPSF6, ADGRB3, HNRNPDL, WDCP, KANSL2, FNBP1L, RNF144A, SUPT7L, KCNMB4,
E2F5, ARGLU1, NR2C1, LGR4, POGZ, DCP1A, CREB1, HNRNPA1L2, FBXW7, SRSF3, UBR5, RASGEF1B, GTF2IP1, EZH2, RASA4CP, ZNF691, ILDR2, JAKMIP2, ERV3-1, TEKT2, GLCCI1, HECTD2, SSBP2, RBM6, DLL1,
KIAA0408, SFPQ, THSD7A, KDM3A, MARCKSL1, ZNF138, WDR33, ZFP37, EPHB2, CCDC34, RP11-616K6.1, DNMT3A, CEP68, SNAPC3, LYSMD1, STRIP1, CNTRL, ANKRD10, MATR3, RP3-403A15.5, TTC21B, ATF7IP, ARHGEF26, PRDM13, SLC35E2B,
FABP7, KANSL3, RFX3, SEPSECS, LHX9, SULT1C4, FYN, RSRC2, PHF20L1, ZNF596, ACVR2B, CADM3, SRSF5, PHIP, RIMBP2, MARCHF8, PSPC1, DENND11, IMMP1L, KDM1A, KIDINS220, TRIM45, ZIC2, OR9K1P, SNCAIP,
ANKRD49, CDH12P2, ZNF767P, H3-3A, YTHDC1, PAX6, CLVS1, CCDC88A, HMGB1, HNRNPK, OSGEPL1, ARK2C, MAML3, RPL12P30, EMSY, COMMD3, LSM11, ANKZF1, SRSF7, ZBTB18, NEK3, ZEB2, SRRM4, NREP, BCL7A

Transcription factor: ZNF3 (zinc finger protein 3)
